positive regulation of translation
Candida tropicalis MYA-3404, Gene Ontology annotations

Any process that activates or increases the frequency, rate or extent of the chemical reactions and pathways resulting in the formation of proteins by the translation of mRNA or circRNA.

Identifier: GO:0045727
Synonyms: positive regulation of protein anabolism; positive regulation of protein biosynthesis; positive regulation of protein biosynthetic process; positive regulation of protein formation; positive regulation of protein synthesis; up regulation of protein biosynthetic process
Parent terms: is a regulation of translation; is a positive regulation of gene expression; is a positive regulation of protein metabolic process
Regulates: positively regulates translation
Child terms with annotated genes: positive regulation of translational elongation (2); positive regulation of translational termination (2)
Aspect: biological process
Evidence codes: IEA electronic annotation

Genes annotated directly (1):
- CTRG_00792 (ribosome dissociation factor): acts upstream of or within, IEA

Further genes annotated to more specific terms (2):
CTRG_06245, ANB1
